Organism: Homo sapiens
Source: KEA3, Cheng.KSIN library
Content: kinase-substrate interactions compiled by Cheng and colleagues

Substrates (28):
SLC9A5 MSN SNF8 KCNIP3 RDX ZNF396 RPLP2 SNCA HRH1 PDGFRB TUBB3 MC4R EIF4B CHRM2 PDE6G TBXA2R CLTB ADRB2 ID2 PQBP1 FPR1 BAD EZR SMAD2 TP53
OPRD1 MAPK14 CTTN

Kinase: GRK2 (G protein-coupled receptor kinase 2)
